Organism: Homo sapiens
Source: Enrichr library lncHUB lncRNA Co-Expression
Set type: genes whose expression correlates most with the named gene across public RNA-seq samples
Resource: https://amp.pharm.mssm.edu/lnchub/

Genes (100):
CNBD1, SEMA6C, IL18R1, KDM4E, KIAA1586, C5AR2, C2orf92, FCER1A, HERC2, CNRIP1, INTS6L, BTK, RHAG, MDN1, SPIN4, SRSF11, ZIM3, RHD, TAF1, MS4A2, TEX15, MYB, MS4A4E, OR8I2, CUL7,
CCDC27, ZNF175, UBR4, OR8D4, SPANXN3, GATA1, KLF1, ATF7IP2, PPIP5K2, ZNF451, OSBPL6, MYCBPAP, GCM2, PRAMEF18, WNK3, FAM124B, CDKL4, LRTM3, SSX4B, ITGA2B, SLFN14, CA1, ZNF546, SMIM8, OGT,
DDX39B, SSX4, AADACL4, C20orf173, BLTP3A, SOFU1, SOS1, C6orf163, TDRD15, ZNF331, MPIG6B, ANK1, MGAT4D, STXBP5, IL33R, MCTP2, LANCL3, OR11L1, ESR2, FAM117A, POM121L2, CFAP161, SYCP2L, OR10W1, OR4D5,
ERMAP, MYCT1, HERC1, OR6T1, IL18RAP, OR12D3, MACIR, EPHA5, ZNF850, RYR3, HMBOX1, MINDY4, FAM229A, TAL1, MAN2A2, BRWD3, PLA2G6, TSSK3, BOLL, GFI1B, PEAR1, CD226, ADAT2, KDM5D, RHCE

Set: LINC01782
